Organism: Candida parapsilosis CDC317
Source: Gene Ontology annotations
Aspect: cellular component
Evidence codes: IEA electronic annotation

Genes annotated directly: located in, IEA (6):
CBK1 CMD1 CPAR2_205920 NCE102 RHO1 SRV2

Further genes annotated to more specific terms (11):
CAS4, CDC24, CDC42, FKS1, GLC7, KIN2, MYO2, PHR2, RHO2, SEC6, SEC8

GO term: growing cell tip
The region at either end of the longest axis of a cylindrical or elongated cell, where polarized growth occurs.
Identifier: GO:0035838
Synonyms: growing cell end
Parent terms: is a site of polarized growth; is a cell tip
Child terms with annotated genes: old growing cell tip (4); new growing cell tip (5); cell cortex of growing cell tip (9)
